Disease: retinopathy-sensory neuropathy syndrome
Species: Mus musculus
Database: Alliance of Genome Resources disease annotations
Description: A syndrome characterized by progressive visual impairment due to retinopathy (usually retinitis pigmentosa) and progressive sensory neuropathy resulting in distal sensory loss of various modalities (vibration, proprioception, pain) that has material basis inhomozygous or compound heterozygous mutation in the FLVCR1 gene on chromosome 1q32.
Identifier: DOID:0061157
Synonyms: AXPC1; PCARP; POSTERIOR COLUMN ATAXIA-RETINITIS PIGMENTOSA SYNDROME; posterior column ataxia with retinitis pigmentosa; RETSNS
Parent terms: is a autosomal recessive disease; is a retinitis pigmentosa; is a syndrome; is a Ataxia
Evidence codes: IEA electronic annotation

Associated genes (1):
- Flvcr1 (feline leukemia virus subgroup C cellular receptor 1): implicated via orthology, IEA based on FLVCR1 (Hsa)
